Organism: Homo sapiens
Source: Enrichr library PhenGenI Association 2021
Set type: genes mapped to variants associated with a trait
Resource: https://www.ncbi.nlm.nih.gov/gap/phegeni

Genes (377):
OR1A1 NUFIP1P1 CDK12 BCL7A ISCA1P3 SLC6A13 CASC16 B3GNT6 PSD3 COP1P1 KIAA1217 MIR3924 LINC01600 IL38 ABHD4 SHISA6 C8orf34 SLIT2 NEDD9 IREB2 PINX1 RPS15AP13 PCDH7 HIBCH PRAG1
THBS3 LPP SPRY2 ARHGAP33 RASGEF1B LOC101927854 IGSF9B HMGN2P32 FAM43B LINC00474 NMTRV-TAC1-1 NCALD OFCC1 CASZ1 GALP RPL23AP38 IL36RN PKHD1L1 SUCLA2P2 DLGAP2 TMEM154 SORL1 LYRM4 MCHR2 SETP9
SPATA22 CTNNA3 ALMS1 R3HDM2P2 MIR1237 RNU7-51P PTPRD MAN1C1 PDS5A RPL10AP12 OR3A4P LPAR3 MYOM1 WWOX PPFIBP2 SLC19A3 FAM177A1 GATA4 ZNF646P1 XDH HPD LINC00841 MIR8081 CPAMD8 SOX5
SH3TC1 SSX2IP CPS1 TMEM225 LINC01234 RORB PARP4 VEZT SYNPO SLC19A4P THSD7B DPP6 RGS20 DYRK2 FFAR4 CSGALNACT1 PCBD1 MRPS21P6 LHX2 ARAP3 HMGN2P37 CRELD2 LRRTM4 ZWINT NYAP2
SHANK2 OR5BP1P KLHDC7A RPL23AP39 TNFAIP3 PLD5 NALCN AS3MT XYLB RBMX2P4 EPHA7 RNA5SP489 CHRDL2 OR8D4 TMEM100 OR6M2P TSN UNC5B SLCO1B3 FAM209B ASAP2 CELF2 GABRA2 SPATS2L MTND4P25
ACER3 TERLR1 PGAM1P1 GABRG3 TIGD4 CRIPTO PCP4 GMPSP1 COX5BP1 SAMSN1-AS1 FDPSP1 ACSM2B PRSS42P TREM1 CNTNAP5 AJAP1 LOC100505478 LINC01134 AOPEP BTF3L4P3 HS3ST3A1 LINC01258 HNRNPA1P4 SPECC1 NAT2
POLR2CP1 ASS1P11 RHPN2 IGFL3 THEMIS3P RAD23B NEK6 ZNF462 PRDM13 CEP89 GALNTL5 ACSM1 HMGN2P28 MIR7702 LARP1BP1 GPR19 LINC01479 PTPRT SPAG16 NAT8 PGBD4P4 BHMT2 NALF1 TMEM132E-DT GRIK2
ANXA1 LINC00558 LINC00640 MSRA COXFA4P1 DELEC1 SYNPR CDX1 MRPL57P6 RALYL RPL15P21 SAMD5 NUDT15P1 HSP90AB7P PROS2P RAI14 LINC01621 CA8 CLEC14A MIR95 MIR100HG ANO3 TUBGCP6 IRF8 HULC
LOC101927580 SLC16A10 VN2R20P RPS6KB1 DPYSL5 NCKAP1L LINC01080 PDSS2 CLDN23 RANP3 TRE-CTC9-1 EXOC6B MIR3125 RPL36AP40 CAMK2A CYCSP14 WDPCP ACADS GCH1 PDGFRB MMADHC RPS27P18 MUC1 BICD1 RNASE1
TWIST1 CTSC OSMR-DT RSL24D1 YEATS2 SETP2 TRAPPC9 RBFOX1 LOC401287 AGXT2 SLCO1C1 PRR16 PSMD9 CETN3 PLA2G4A MTPN LOC101927178 MAB21L4 ABO IGSF21 LTBP1 POLD1 FAM170A EPX MIR3166
PLEKHG6 MAPRE1P2 SEMA3A ALS2CL HSP90AB2P C1QTNF3 ELOCP3 RPS4XP4 MBOAT2 CD34 CXCL12 LINC00208 PLXNA2 ZEB2-AS1 PSMC1P3 OTUD1 ALMS1-IT1 SASH1 LRRTM1 MIR302F OR6M1 CCL1 DSC3 IMPDH1P7 MIR3660
CAPN5 RNASE6 COX10 CYCSP33 SLC7A9 KLK4 DNM2 IGFL4 PYROXD2 FRMD6-AS2 HPSE2 FLJ33534 DIP2C RAC1P2 MYL3 MIR5579 LY86-AS1 LGALS17A KIF2B LOC100506457 SLC6A19 MYL1 STON2 LOC101927741 NT5DC3
NACAP9 RPS26P30 PPP2R3C FAM171B RNY4P18 TMOD1 CSMD1 PDS5B MMD LOC102723313 LRRC55 TMEM18 VAV3 KIDINS220 ARL6IP1P3 INPP1 POLRMTP1 SURF6 LHFPL3 LOC399886 RNA5SP208 CCDC33 MTCL3 KRT8P1 RPL21P46
RICTOR CUX2P1 CD48 DSCAM MCFD2 ALG12 ENSAP2 HNRNPA1P74 PROS1 TBC1D3P2 BORCS7-ASMT ARHGAP17 PRKG1 RPL26P21 MTAP MED13 SNRPCP4 OR6J1 LINC01119 RWDD1P1 MYO16 KMO MYO5B RNA5SP156 SLC22A11
REXO6P SAMD4A ARID1B PRND TEX41 RASIP1 ELAC2 SGCZ THRB BCL6 KLK5 TECRL HS6ST1 ITGAV SLC6A20 CCNG1 ACADL THBS2 ZBTB12BP CYB5R2 CUBN CALCRL SPR RNA5SP486 ACTBL2
LINC00494 MFHAS1

Gene set: Urine
